Transcription factor: ZNF829 (zinc finger protein 829)
Species: Homo sapiens
Database: ChEA3 tissue library, adipose
Content: genes co-expressed with the factor in samples of this tissue

Co-expressed genes (300):
TOGARAM2, GLIPR1L2, ZNF571, RP11-804M7.1, SPP2, METTL2B, IL12RB1, ZNF85, RP11-124D2.7, C3orf70, SRRM4, DCAF10, C2orf92, FRMPD1, MTND5P11, RSPH3, CRYBB2P1, ASGR1, ZNF121, IFT22, USP6NL, ATAD3C, C12orf76, EBPL, GREB1,
DNTTIP2, SERPINE3, CSTL1, RNF8, TCTN1, TSSC2, RPSAP48, VENTXP4, NSUN6, NUTM2D, PRR14L, ALDH8A1, KLC3, FAM86EP, SUV39H2, KCNIP4, CC2D2A, OTUD3, HOXA1, POU5F2, AL353662.1, PARP4P2, GAPDHP33, PTPRT, POC1B,
CHRNB2, HLA-L, RP11-196I18.3, KB-67B5.12, RPL3P8, GAPDHP2, RP11-832N8.1, ZNF548, RPL7AP64, EIF3LP2, FGF9, PEX26, ZSCAN12P1, ZNF320, SERINC4, RP11-110J1.2, ZCCHC4, FTLP3, UTS2, TTL, AC010886.2, C10orf95, ZNF398, ORC6, ANKMY1,
GBA1LP, CTU2, INPP5B, CFAP68, WHAMM, C17orf107, CEP57L1, ANKAR, CENPI, CYB5R4, POMK, L3MBTL4, LUZP2, CA5A, CTD-2521M24.4, KIF6, ZNF774, ZNF518B, MORC4, LRRC74B, TBC1D32, BHLHE22, TESK2, TOPORS, IBA57,
MORN3, ZNF490, OLA1P3, HELB, TRIM13, GPALPP1, HNRNPA1P54, CLBA1, WDR59, UTS2B, SP100, SLC28A2, C8orf44, DCTN5, SLC35E3, UBE2Q2P1, RP11-153M7.3, RP11-10O17.1, SH2D3A, TSPAN10, ATP9B, PPARGC1B, KLHL33, SPIRE2, SPIB,
RP5-1000K24.2, ZNF674, HTN1, LRAT, ACBD7, TEX9, RPL6P27, RP11-526A4.1, FAM227A, KCNJ6, IYD, FBXO48, GYG2P1, GSG1, SLC27A5, MCF2L2, CDKL5, TMEM212, FAM184B, ZNF554, PGM5P2, TMEM45A, NEDD4, DCDC1, CCDC144A,
ZNG1B, SLC26A8, AL023806.1, FRK, C4orf36, RPS6KA5, KPNA5, ANKRD36BP2, SIGLEC7, L2HGDH, CFAP251, MAB21L3, FSIP2, SULT1B1, ASB3, TTC28, ADAM3A, ZNF713, ZNF665, PDZK1, ZNF321P, OPHN1, OR7D2, CYSLTR1, ZBTB8A,
SFT2D2, CCDC57, SPECC1, RP11-231P20.2, CSNK2A3, ZNF556, MYT1L, MIPOL1, CFAP92, SLC44A3-AS1, SHISA9, ASTN2, CEP295, RASEF, NCMAP, MEIOC, RPAP2, CFAP54, ZNF716, MRPS17P1, OR7E94P, ZC3H11D, ZKSCAN3, GPR82, ASCC1,
ADGRF1, RNFT2, CYP4F8, RP11-169L17.3, UNC80, ATXN3, CHRNB4, CTB-134H23.3, LINC02898, PPBP, NDUFC2-KCTD14, CTD-2311M21.2, ZNF724, PARP15, CFAP97D1, ZNF714, CCDC150, ATP10B, TBC1D8B, SFTPB, KIAA2012, AC110926.4, XKR9, ZKSCAN4, LRRC57,
TRMT9B, C2orf81, MOBP, PCDHGA6, HAMP, SVOP, P2RX5-TAX1BP3, SLC19A4P, FAR2P1, BLOC1S6, TMEM182, FTO, TNFRSF9, BCAS4, ZNF519, AC111200.2, CFAP74, OPRD1, PTGES3L, ZNF891, SPC25, STMND1, SLC6A20, ZNF470, ADAMTSL3,
DPY19L2P2, IDO2, PCDHA9, TCF23, ORC4, MAST1, MAS1, NOS2P3, RNF152, WDPCP, CLCN5, RP11-624J6.2, PACRGL, TMEM266, TERB1, CYP3A5, ZNF583, ZC3H8, ZNF620, RALGAPA1, HRG, LRRK1, ABHD12B, ZNF660, USP8,
NOS1, KYNU, PDE6A, SLCO1A2, HERC2P5, HTN3, FAM228B, HERC2P8, SLC13A5, ZNF793, TEX2, ANKRD30B, SPINK9, AGBL1, DAND5, KIAA1328, CDK12, EYA3, SLC52A1, ZNF562, PCDH11Y, ZNF670-ZNF695, CYB5R5, KCNA7, NOPCHAP1
